Organism: Mus musculus
Source: miEAA, GO Annotations indirect mature

microRNAs (1):
mmu-miR-335-3p

microRNA set: N-formyl peptide receptor activity (GO:0004982)
